Rothmund Thomson syndrome
Homo sapiens, Enrichr library Rare Diseases AutoRIF Gene Lists

Set type: genes associated with a disease
Resource: https://amp.pharm.mssm.edu/geneshot/

Genes (102):
EXT1 TP63 RECQL4 CDK2 FERMT1 RAD51 KY ERCC2 ITCH TG MALL TAF6 ATR CAST SRC PCNA E2F1 SRI PIF1 BLM MCM2 CDK1 ATM C1QC XRCC6
MMUT APEX1 BACH1 C5 ERBB2 SOD2 XPA GAL TP53BP1 MAK RFC5 EXO1 RPS3 RAD50 BRIP1 COL2A1 SIRT1 UBR1 RECQL IDH1 TERT EXT2 BRCA2 RECQL5 UBR2
CDKN1A C2 RB1 ERCC3 LMNA XRCC1 HPRT1 MCM10 NBN CASP3 DRC1 SMAD4 C9 TWIST1 COL7A1 FAM111B FANCM CDKN2A C3 UBC BRCA1 AURKB KRT5 DDB1 PML
FEN1 PARP1 FAS SP1 EP300 USB1 BCR TERF2 POT1 H2AX MRE11 BCL11A WRN G6PD APC LAT XRCC5 ABO DDX11 RAD52 MCM7 CDC45 ERCC6 CUL4A TP53
NPRL3 SIRT3
